Oxo-5-alpha-steroid 4-dehydrogenase (SRD5A)
Therapeutic Target Database, successful target

Gene: SRD5A1; SRD5A2; SRD5A3
Synonyms: Steroid 5-alpha-reductase; SR; S5AR; 3-oxo-5-alpha-steroid 4-dehydrogenase
Class: CH-CH donor oxidoreductase
Function: Converts testosterone into 5-alpha-dihydrotestosterone and progesterone or corticosterone into their corresponding 5-alpha-3-oxosteroids. It plays a central role in sexual differentiation and androgen physiology.

Drugs by highest clinical status
Approved: Polyestradiol Phosphate (modulator); Dutasteride (inhibitor); Azelaic Acid (inhibitor); Finasteride (inhibitor)
Phase 3: Epristeride (inhibitor); Dutasteride + tamsulosin (inhibitor)
Phase 2: FK-143 (modulator); Turosteride (inhibitor)
Phase 1/2: IZONSTERIDE (modulator)
Discontinued in Phase 3: ONO-3805 (modulator)
Discontinued in Phase 2: CS-891B (inhibitor)
Discontinued in Phase 1: MK-0963 (inhibitor); MK-434 (inhibitor)
Terminated: GI-197111 (modulator)
